# BMS 605541

Organism: Homo sapiens
Source: Probes & Drugs

Targets (5):
- KDR (kinase insert domain receptor): biochemical pActivity 7.52
- PDGFRB (platelet derived growth factor receptor beta): biochemical pActivity 6.7
- KIT (KIT proto-oncogene, receptor tyrosine kinase): biochemical pActivity 6.43
- FLT1 (fms related receptor tyrosine kinase 1): biochemical pActivity 6.4
- KCNH2 (potassium voltage-gated channel subfamily H member 2): cellular pActivity 4.78
